PRPF8
Homo sapiens, Harmonizome dataset Pathway Commons Protein-Protein Interactions

pre-mRNA processing factor 8. Pre-mRNA splicing occurs in 2 sequential transesterification steps. The protein encoded by this gene is a component of both U2- and U12-dependent spliceosomes, and found to be essential for the catalytic step II in pre-mRNA splicing process. It contains several WD repeats, which function in protein-protein interactions. This protein has a sequence similarity to yeast Prp8 protein. This gene is a candidate gene for autosomal dominant retinitis pigmentosa. [provided by RefSeq, Jul 2008] (NCBI Entrez Gene Database, 10594)

Link: http://www.ncbi.nlm.nih.gov/gene/10594
Set type: interacting protein
Association: protein-protein associations from low-throughput or high-throughput protein-protein interaction data
Measurement: association by data aggregation

Genes (2009):
MAGOH, SLC25A22, MAGED2, KRT9, SND1, PPIL1, AHNAK, PRP4K, YWHAB, RPL19, DDX17, NUDT1, CHMP4B, PWP1, PELP1, NEXN, DLST, ESPL1, CLPB, SON, FERMT2, LUC7L, EPS8L2, CDK9, SSB,
CMAS, MED1, ACTR2, KYAT3, THBS1, CTTN, SNRNP70, PPM1D, N4BP2L2, PPIE, RFX5, ANP32B, HNRNPA1L2, HDAC2, ZC3H14, CLPX, NIPSNAP2, MARCKS, TBC1D15, TOMM22, RPL27A, EIF3K, ZC3H15, TOP1, RPL26,
ABAT, PSMD3, THRAP3, SPRR2B, DDX27, PRKAA2, SEC61B, SMC2, NUP214, STAG2, EIF5B, LYPLA2, SMCHD1, CCT7, MYL6, RRS1, KARS1, ZCCHC3, PPIH, FMR1, PIM1, DCAF1, UBR4, ALYREF, ARGLU1,
KIF21A, EEF1A2, COXFA4, RTCA, RAD18, PPP2CA, BAG2, WDR33, SCAF4, EFTUD2, PAK4, EIF2B4, CNOT1, BLVRB, SEPTIN9, STK4, PCBP1, GAR1, ARHGAP1, LARP4, RAN, AFG2A, GEMIN6, DNAJB1, ITCH,
EPN1, NR2F6, DCTN2, HBG1, BSG, SNRPB2, HNRNPDL, TTK, MARK2, EEF2, GRWD1, SMARCA2, PKM, RPS19, VARS2, HNRNPCL1, KRT6A, POLD1, ARFIP1, ARF4, NUDCD3, MYH10, HBE1, HSPA9, NCDN,
PIK3R4, LRRC40, SHOC2, RBM39, PLOD3, KRT75, PHGDH, TNFAIP2, ARHGEF2, HPSE, ACLY, PRKAR2A, AQR, SRP54, CRYBG1, EIF3C, TPR, ISY1, CHCHD1, VPS33A, ARFGEF2, LDHB, TIA1, KIFBP, OPA1,
AP1B1, LMNB1, OGT, MICU1, VBP1, KIF11, RPL23A, PSMC4, CWC15, MAP2K3, LAS1L, SRSF4, SLC25A3, NF1, POLR2C, RACK1, ABCF1, TUBB2A, TOMM70, ACAD9, RPS27L, PSMB6, SFI1, SNRNP27, COPE,
MAT2A, UBE2M, ALDOC, GART, RPL27, TUBB4A, RAB1B, TRIM25, DIAPH3, TAB2, PTRH2, SMARCC1, ORC3, LSM1, IGSF8, GNB1, MMP2, CTNNA1, NME1, GEMIN5, MAP3K11, PRCC, PGD, CTNND1, NONO,
ZC3H11A, IARS1, MBD3, NPM1, HSP90B1, HNF4A, UTP3, GNAI3, ARHGEF1, TJP2, RBM45, MRPS34, MAP2K7, RPS10, WDR18, RPS28, HEXIM2, TOX4, ENAH, WDR1, POLDIP2, PTBP2, PCCB, EEF1A1, DOK1,
ARID1A, TRMT2A, SMU1, TSLIG3A, MRPS9, MCM5, SPTLC1, ZRANB2, PURA, UTRN, RPS6KA6, NOLC1, ATG7, HBG2, FYTTD1, MTHFD2, POLR3A, FXR1, RPL35A, SMC3, PRXL2A, ENO1, BCL7C, AKR7A2, EMG1,
POLR3E, NR2F2, EIF4A1, AP2B1, CAVIN1, GTF2I, PRKAB2, CA2, SNRPD1, CAND1, RPL28, UBE2L3, CDK2, SF3B3, MAMDC2, TMEM109, MRPL43, VTN, SRSF2, ANKRD17, PRRC2C, PNN, EEF1D, PCBP2, API5,
PPP6C, DHX38, NAA38, EIF2S2, SVIL, C9orf78, SLC25A19, SNRPA1, TARS2, OLA1, SETX, RPAP2, COPS5, SLC25A5, SACK1H, YTHDC2, EBNA1BP2, NME2, PDHB, RBM27, ULK3, MACF1, RPS26, TSLIG3B, CLTA,
TRMT61A, KRT78, PDIA3, SERPINB2, CAPRIN1, SRP68, TF, MTDH, ACOT8, PGAM5, SAR1B, PFDN5, ARG1, AGRN, RCN2, HBA2, MDH2, RANGAP1, HIGD1A, SNRNP200, ESYT1, TKT, MRM3, TFB2M, PRPF31,
NR2C2, KRT17, NUDT21, PIGK, EIF4A2, RPL17, IGF2BP2, HARS1, GTF2B, VPS36, HAUS7, CTPS1, TYMP, NFKB1, LIG3, IGF2BP3, FLNA, PRPF40A, SAMHD1, PMVK, CPSF4, SEC23A, COPG2, DDX50, ZCCHC8,
ATP5F1C, SLC25A13, RNF130, BRD8, NUP210, HSPA1L, CCDC85C, GNAI2, FBXO6, INPPL1, CFL1, THUMPD1, RBM42, DUS3L, ATP5F1A, EIF3H, HMGB3, RPL38, ILF2, PARP1, DCTN1, CPSF3, TFG, SEC31B, EML4,
LGR4, CSTF3, TARDBP, VCP, EXOC5, HSDL2, SRP19, ASCC3, MCM4, HSPA4, ATP5F1D, SEC23B, MAP2K2, PPP6R3, RCBTB1, KRT2, SRP9, H2BC13, INTS8, ATG4B, LUC7L3, HADHA, EIF3B, KIF27, YY1,
MELK, NDUFA8, GEMIN4, SRI, PUS7, ATP2A2, RPN1, ZNF638, ANAPC1, EXOC3, IK, YTHDC1, HNRNPU, DRG1, RPL7, DHRS2, COPG1, RPS18, SEPTIN7, GPKOW, DAGLB, MCM3, NCAPD2, ICAM1, ABCA1,
MRPL12, TAF9, HDAC5, IMP3, COPS6, KRT1, S100A7, DPF2, GTF3C3, H1-10, CCT8, PEG10, EXOC1, ZNF326, RPL29, ZBTB7C, XPO5, TMX1, RBM15, KRT71, SF3B4, RPS17, DNMT1, FARP1, IDS,
ZFP91, DEPDC7, TUFM, NUP153, DDA1, ACTB, PICALM, RPL37A, PEG3, GSN, RPS3, MAP1B, PPP2R5E, PALM2AKAP2, PFDN6, EXOC2, CDC23, MACROH2A1, PPP2R2D, PSMD1, FASN, H1-1, RANBP1, IST1, MAGOHB,
DDX18, AKAP8L, TMED1, MLF2, TIMM13, MPHOSPH10, CNOT10, HNRNPK, TBKBP1, HTATSF1, HSP90AA1, MARK4, PARP4, EGFR, TOMM34, ALB, PGM2, MTA3, NUP107, FN1, NHERF1, RUVBL2, TRMT112, TSR1, CKAP4,
TSG101, MARS1, ITGA5, SCAF8, EIF2D, FBL, NCOR1, FLII, CAPZA2, HUWE1, ACTC1, PLRG1, HNRNPL, RXRB, CHERP, HIC2, YARS1, SLC25A4, SNU13, LYPLAL1, TARS1, EIF3A, TTC9C, AP3B1, LSM6,
FUS, SRSF3, MRPS18B, AIFM1, NUP88, SNX2, SRRM2, ERG, SF3A2, HIP1, TFAM, RAC2, PARVA, CDKN2AIP, FAF2, SLIRP, BCAS2, XRCC6, BRD7, RPL14, COPB1, NCAPH, HADHB, MEMO1, RPL12,
DOCK8, TSSC4, TNK1, HSPA6, NXF1, MAGED1, GRPEL1, DST, VDAC2, VPS51, CNDP2, CDC5L, SRSF6, RPL36, RBM10, FOLR1, MBNL1, PUS1, CNOT12, ANXA8, LARP1, GTF3C4, NELFE, H2BC15, KTI12,
CHEK1, AAK1, DYNC1LI2, ACOT9, TRMT10C, LSM7, SNW1, OXSR1, IPO7, SSR4, TMEM160, EIF4G3, AZI2, RACGAP1, SLC1A3, CTSH, INPP4B, FLNB, ACO2, SDCBP, SMURF2, YBX1, H2BC21, MOGS, AFDN,
EEF1E1, DNAJC10, DLAT, HSPA8, MLKL, POLRMT, RSRC1, ATP5ME, SREK1, PTBP1, DKC1, CALD1, PARVB, STT3A, FLNC, DDRGK1, UTP18, RAD50, UFL1, TAGLN2, TANK, GTF3C1, AGFG1, ERAL1, U2SURP,
SLC25A21, MYBBP1A, LRRC47, RPS15A, H1-2, TBK1, SRSF9, PSMD6, IDH1, FANCD2, EMD, NQO2, RFC5, CSK, CAPG, CPSF2, SMN2, HERC2, YWHAE, SUMO3, ALDH18A1, COL8A1, NSDHL, KPNA1, TUBA3C,
EPRS1, SRP14, TXN, TRA2B, PEF1, PRDX3, APEX1, GPRC5A, MRPS23, LAD1, UBE2O, RAP2C, MYO18A, ZNF207, AURKB, NTPCR, CUL9, DHX57, MTFMT, ATP5PO, CSTA, TFIP11, MSH2, NUAK1, NUDC,
SLC39A7, POLR1G, HACD3, G3BP1, ZNFX1, QKI, DDX5, ANXA2, RANBP2, CCDC117, KIF24, GSTK1, TTLL12, TMEM214, NOP9, RPS29, TFPI, ITPK1, SMC4, HSD17B4, KRT15, NOP53, FEN1, PKMYT1, ACACA,
DDX23, TRA2A, ACIN1, GYS1, RECQL, RPL32, SRRM1, KMT2D, BLM, SYNCRIP, RPS14, ERH, EPB41L3, CCT5, CNP, TUBA1A, FASTKD2, CAMK2D, KPNA2, HEXIM1, SCAP, VCL, OTUB1, PDCD6IP, RCC1,
PYCR1, TP53, PSMD9, USP39, RPS8, PRR14L, HMGA1, CHCHD3, GNA14, PAICS, RPL3, KRT77, PSMA5, OBSL1, AARS1, ZC3H13, EXOSC10, NUP37, CDC40, PSTPIP2, MORF4L1, LRWD1, PIP4K2A, PRKAA1, KNL1,
VRK1, ZNHIT2, ADNP, PSMC6, GATAD2A, SPRR2A, APOE, KRT14, IKBKG, CLASP1, HAX1, HSD17B10, SHMT1, WDR77, H1-4, HDHD5, VCAM1, NACC1, YTHDF2, TTN, PPIG, CNOT6, EIF3L, ARNT, PSPC1,
TJP1, HNRNPA3, PLCB3, RPL8, FAF1, ACTA2, ECD, RBM26, USP19, APRT, TNPO2, SLU7, HNRNPR, FLG2, RPL4, RTCB, ATP5MF, RPS23, CUL3, PCNA, TRIP12, SHROOM3, MORF4L2, BRD4, RPAP3,
CWF19L1, MRPS7, RFC1, RAD21, ESYT2, RPS7, RASSF5, SF3B5, RPL13, PKLR, TAF15, SDF4, SPR, NUP155, PDPK1, TTC27, MRPL9, LZTR1, RPL26L1, BID, DYNC1I2, AIMP1, RAC1, EIF4H, CDK3,
CCAR1, CUL1, PTBP3, PIAS1, AGBL1, MSH6, DSP, TSR2, MAP1S, PPP1R10, RPS27, CAPZB, SEC22B, EED, HEBP1, CKS1B, XRCC5, KRT5, UBE2N, SRSF10, PIN1, IMPDH2, H3-4, TIMM44, RPS20,
METTL13, IQGAP1, GSPT1, SMARCB1, DNAJA4, USP48, SUPV3L1, RBM22, TRUB1, RING1, CD2AP, EIF3D, RAB7A, FUBP3, UBE2Q1, CDC20, CSDE1, THOC1, GNL3, PPP5C, CCT3, RPS12, HS2ST1, SLC25A12, PA2G4,
H2AC1, DDX56, CCDC9, CDKN1C, SPECC1, MAD1L1, H1-5, POP1, CSNK2A2, GPC4, CDK2AP1, MISP, TMED2, DDX55, HNRNPM, FKBP5, GARS1, DDR1, CORO1C, RPS6KA1, PRDX1, DHX15, DDX24, CDC25C, PAXIP1,
FANCI, BYSL, CRNKL1, MAP7, POLR2B, PSMA6, GSK3B, DNAJB11, IRS4, EIF2S1, POLR2H, POLR3C, ARF5, MARK3, IFI16, STK33, MED16, NUF2, SLTM, CSE1L, XPO1, GAPDH, HNRNPC, SSBP1, UBAP2L,
ELP1, ARPC3, ZC3H4, PTK2B, SUPT16H, CLINT1, ALDH1B1, WDR5, RBMX, DNM2, RRBP1, PYM1, RNF32-DT, KRT13, UBE2NL, EIF3I, PPP1CA, RPL31, FER, SMARCA4, TMED9, ITGA4, FBXO22, VAMP8, CTU1,
POP5, RBM5, FAM151B, LIMA1, SPATS2L, HSPA4L, RPS6KA3, TUBB3, NDUFA2, RPL18, GNAS, COPS3, MRPS2, KRT19, PTCD3, NASP, EIF4A3, NOP56, UPF2, SERPINB12, DNAJB5, PUM1, SCYL2, UGDH, GLO1,
RPS16, CCT4, DDX6, SCAF1, ACOX1, NSUN5, SENP3, MED4, YLPM1, VPS33B, CDC42, IGF2R, PAXBP1, POLR2I, RPS6KB2, PPT1, ASNS, RPL23, PLCE1, FKBP8, ATXN2L, PPIA, ACAA1, GNB4, UHRF1,
LCN2, TRIM11, IQGAP2, CLP1, PCNT, DDX46, PGRMC1, SMARCC2, BAG4, HNRNPUL2, UTP14A, ATRX, GMPS, LSM4, RPN2, INTS12, SARS1, GRB7, TRIM21, DDX21, DSG1, SMARCA5, CYB5R3, EZR, FLG,
CDC16, RBM4, SEC13, RCOR1, DARS1, GP1BB, SRSF12, CC2D1A, MAIP1, GRB2, BUB3, RBM7, PFKM, RPS24, HSPA1B, NAP1L1, RALY, RAE1, LUC7L2, PBXIP1, IMMT, ALDOA, ABCF2, ALDH3A2, YBEY,
ATP5PB, GDI2, RBM19, MEX3C, XAB2, NUP93, FLOT1, EIF4B, EWSR1, INTS1, NAT10, RPL7A, PTGES3, RAB35, PSMD11, SAAL1, PPID, ANAPC4, HSD17B12, HEATR1, SRPRA, DDB1, DSC1, TRIM55, TP53BP1,
PPP2R1A, S100A10, SKP1, TNIK, MAP1A, BZW2, TIMM23, PNPLA6, PFDN4, MYLK2, CCDC86, PLEC, DGAT2L7P, YEATS4, SRSF5, RAPGEF2, NCAPD3, GSK3A, ARCN1, HNRNPLL, H4C6, EXOSC4, AFG2B, SERBP1, GSTP1,
DOCK1, CNOT3, ESD, MLH1, TPX2, HBZ, LRRC1, GOLGA2, PRDX2, PSMC1, MRPS16, KRT6B, AIMP2, VPS45, ASAH1, USP34, CHCHD2, SUPT4H1, TCEAL1, TNPO1, NMT1, CALCOCO2, KDELR2, NIPSNAP1, SLC25A11,
S100A8, TUBA1C, RPS25, DOCK5, LARP4B, SLC25A1, FUBP1, PRPF6, GNB2, NOP2, PPP1CB, EIF3E, DHX29, CHUK, INTS13, GAK, CPNE3, MTA1, NEDD4, CCNB2, BUB1, ASF1A, NIPBL, ANLN, DNAJA1,
ITGB1, CACYBP, PKN2, S100A11, RPS6, CKS2, ANXA4, PFKP, ACTN1, PIK3R2, DHX9, DBR1, HPX, URI1, PPL, MYH9, U2AF2, MRPS22, SNRPC, RARS2, BRIX1, VASP, SMAD6, TRIM29, TRAP1,
NELFCD, SUZ12, TAOK1, EAPP, CCDC12, SCO2, CLTC, TLN2, H2AJ, BCAP31, ME2, XPO6, PRPF4, DDX47, YWHAZ, YBX3, KDM5B, SIRT7, PRPF19, RSL1D1, RFC3, YES1, LSM14A, HYOU1, TAF12,
CANX, ACTN4, PSMB4, SMC1A, SLC7A5, PSMD12, DDX20, NIBAN2, NOTCH1, STAG1, GPHN, TUBGCP3, AURKA, IPO9, LDLRAP1, EEFSEC, SOX15, ECPAS, CS, VARS1, COLGALT1, RNF2, GTPBP10, RO60, H3-3A,
USP11, FERMT1, DIAPH1, DDX39A, CTSD, PFDN2, PRKDC, SYK, STRAP, VAPA, DCD, HIRA, CDC27, CASC3, ANP32A, ESF1, HSPA7, ROCK2, RFX1, TNK2, BABAM1, KRT7, CHD7, ANXA11, SIK3,
CPAP, DYNLL1, METTL1, HNRNPF, MYL4, DNAJC9, MAGEE2, PDIA4, RHBDD2, BCLAF1, EIF4G1, ALG1, KRT73, TIMM50, CHTOP, MRPL11, NSF, CAPNS1, SIK2, PSMC3, POLR3D, PABPC4, EIF3CL, CDK12, AMPD1,
MET, WDR36, DHX30, RPL15, PRKCA, EPPK1, COPA, HARS2, TUBA1B, ZBTB7B, XRN2, PSMB2, NUSAP1, LYPLA1, NUMA1, MRPS28, AGK, EIF4EBP3, SRSF11, GGH, LARS1, CLTCL1, TFRC, GNB3, NOP16,
LMO7, MACROD1, CHD4, PFN1, KYNU, CDC37, GNB1L, S100A9, EPS15, CSTF1, EEF1G, SQSTM1, PHB1, EHHADH, POLR2D, MAP4, RCC2, CSNK2A1, RAVER1, ADD3, TRIM28, CRKL, GOLGB1, MAD2L1, UBR5,
NIF3L1, CYCS, TCOF1, RBM17, CAMKK2, UBL4A, UMPS, TCP1, COPB2, STMN1, POLR1C, SPTAN1, KRT80, SNRPE, UPF1, CCNT1, PSMC5, RPL22L1, GANAB, LYZ, SF3A3, PYCR3, PFKL, C19orf53, CPT1A,
AP2M1, KRT8, SMARCAD1, NFIC, RPS11, FIP1L1, PRPF3, TICAM2, HEBP2, SNRPB, KCNH2, PSMA7, YWHAQ, TWF1, UBC, HSPE1, RPL30, KIF2C, PPP2R1B, SMARCE1, SNRPG, XPOT, RPL36A, GOLGA7, CPS1,
PKN1, SDHA, TAF5L, PSMA4, SNRPD3, DDX54, RNF17, CPSF7, GALK1, GTPBP1, DIS3, RAP2B, TECR, APBB1IP, H2BC7, IGF2BP1, CHD1L, PDCD6, KPNB1, PSMB1, ABCF3, CCT2, RPS3A, NARS1, TLN1,
PRKAG1, ANAPC7, CHLSN, HNRNPA1, GIGYF2, MAPK12, ORC2, SNX3, CPSF1, EPS15L1, ARAP1, HNRNPAB, SAFB, CCNA2, UBE2S, DPY30, PCCA, MTA2, NUP205, SIN3A, USP47, RPS15, PRKCI, CDIPT, RUVBL1,
AAR2, SAP18, MLEC, SYNE1, SUB1, EEF1B2, AP1G1, IQSEC1, TIMMDC1, HNRNPH3, HSPH1, GCFC2, OSBPL8, AP2A1, RBBP7, HSPA5, HSPD1, EHMT1, ATIC, RPS5, ELF2, SSRP1, HOMER1, MED12, RPA3,
MRM1, GTF3C6, RPL18A, DNAJC13, DAZAP1, CDKN1A, PABPN1, NCOR2, RPS9, LAGE3, IDH2, RPS2, RCN1, CDK5, USP9X, ZFR, MRE11, TNRC6B, MSN, AKAP1, RPL10, TRMT1L, DCPH1, TTC4, P4HB,
PCMT1, SET, CELF1, SNRNP40, TUBB6, RPS13, C1QBP, PSMD13, FHOD1, ACP1, PPP2R5C, HKDC1, ATG3, STIP1, STAT1, ITGB4, ETF1, HNRNPA2B1, SF3B2, MRPL17, TUBA3E, WIZ, ABT1, VPS35, CCDC124,
TSN, POLR2A, MICOS13, SRRT, CDK11A, GULP1, WDR48, BMP2K, RPS6KA4, KIDINS220, UNC45A, SKP2, NOP14, PUF60, MCM7, PUM2, MRPL19, PSMA1, RPL35, SF1, RPS21, CARM1, WWOX, HRNR, PELO,
POLE, MYC, CDKN1B, KRT76, ETV6, ELAVL1, MTHFD1, SNAPC4, GUF1, RPLP0, RPTN, RPP38, FYCO1, HIP1R, H1-3, CHORDC1, RAB10, SAFB2, SNRPD2, SEPTIN2, MYL12A, COASY, NELFA, TDRD5, HMGB1,
DDX1, TBL1XR1, U2AF1, DDX3X, ASB15, RPL22, RPA2, RPS4Y1, SKIC3, NIP7, RPLP1, DTYMK, MRPS31, DNAJB6, POLDIP3, KRT10, FIS1, EIF4G2, SHC1, MRPS14, GTF3C2, MAP2K4, RBM3, EHD1, TIAL1,
SYMPK, DPM1, HOMER3, HSP90AB1, STAT2, TGM3, TMED10, MED12L, HSPBP1, DYNC1H1, MYCBP2, CAMK2G, NBN, CCNB1, PBRM1, CDC42EP1, ASPH, SLC25A33, OSGEP, P4HA2, PI4KA, FAM91A1, DHX8, TUBA4A, WDR6,
MAP1LC3B, AMOTL1, PGK1, ETFA, CPSF6, GLUD1, TMEM33, PAK1, PPFIA1, SCRIB, TMED7, SEC61A1, SF3B1, NARS2, WBP2, PRKACA, CAMK1D, TUBGCP2, MAPK14, PYGB, CHTF18, DBN1, SERPINB5, SEC24C, ARRB1,
THOC2, SRP72, SNX12, FSCN1, KLHL12, APOB, RIF1, DIMT1, SMARCD1, DAP3, PGGT1B, IFIH1, RBM14, HNRNPD, STK10, SART1, CDK1, CCNO, SART3, RPL10A, SSUH2, SNRPA, RPL6, RPL24, BRD2,
RPS4X, RRP8, FOXK2, ILF3, TXNL4A, ATR, MRTO4, GCDH, MAP4K4, NELFB, SLC3A2, SRSF1, LMNA, ACTR1A, SUMO1, PLK1, COL17A1, SSR3, ITSN2, MRPS35, STAB1, TUBB4B, ANXA8L1, PDIA6, KTN1,
SEC16A, YAE1, SPEN, NCAPG, HMGB2, EIF2S3, MYO15B, PPP1CC, DNAJC7, EXOSC5, PECR, MAPK8, MGME1, GOT1, CSNK1A1, ILK, GPS2, ARPC4, WRNIP1, NOC3L, ANXA7, DNM1L, GATAD2B, ZNF830, TPM1,
TUBG1, PKP3, MRPS27, RBM12, NUP188, AGO1, PHB2, CDK17, SPTBN2, NDC80, THAP1, SURF4, ERCC6L, WWP2, LGALS3BP, HNRNPUL1, DNAJA2, AK2, GTF3C5, MRPL48, FAM120A, CLPP, SDF2L1, UBA52, NSUN2,
TUBB1, TUBB2B, TYMS, KANSL1, PLOD1, LSM3, RFC4, SFPQ, VDAC1, LRPPRC, USP10, MPP2, HNRNPH2, CAPZA1, FAR1, NOC4L, DTD1, RTRAF, UBN1, ERP44, RNPS1, TOP2A, USP7, HSPA12A, PDXK,
MOCS3, SKIC8, ANAPC2, EIF4E, ERCC1, PSME3, UBB, POLR2E, G6PD, DDX19A, PPA1, EEA1, POGZ, EHD4, DOCK2, EIF3M, TCF3, HSP90AB2P, PSMD2, PES1, LDHA, ATAD3A, FKBP4, POLR1A, ERLIN1,
CAPN1, KDM1A, CHD3, SNRPF, GTPBP4, RBBP4, ARL2, AKAP8, FARSB, MVP, DMAP1, KRT16, HSPB1, RPA1, DHX35, PSMA3, GCN1, KRT24, H2AC7, PRKAB1, DECR1, TRAFD1, TANC2, SRPK1, KCTD12,
BTAF1, LAMB2, RAB1A, MDN1, MAPK1, RPL13A, TUT1, GSDME, IKBKE, CBL, CKAP5, SRPRB, ATP5MK, CCT6A, FGFBP1, FOXK1, PTPN23, UBD, NFKB2, CWC22, ATM, ARF1, VTA1, CEP97, SDHB,
NPEPPS, HDAC6, TMPO, RNMT, ANXA1, EIF3G, RFC2, HDLBP, LSM2, ZC3HC1, ACTR3, QARS, RPL11, CD2BP2, KHDRBS1, SPTBN1, ADRM1, PCF11, TAB1, USP24, EIF3F, FKBP1A, SUMO2, PRKCD, ATP5F1B,
BZW1, SLC2A1, PABPC1, MED14, NACA, MATR3, SRSF7, TCERG1, EXOSC6, PDLIM7, RAB5C, ELOC, LONP1, WDR83, UCK2, COPRS, RPL21, DDX42, CLN6, AGO3, LETM1, RBBP5, AHCY, TPI1, KRT18,
SNUPN, ACSM3, SRSF8, DYNC1LI1, DDOST, MKI67, INTS6, MARK1, RPLP2, LENG9, STK3, TMOD3, CARD10, RARS1, URM1, STAT3, SYF2, KHSRP, ZC3HAV1, LRRC59, ADAMTSL4, PCK2, IGHG1, PSMC2, G3BP2,
SLC25A6, CHMP2A, SGPL1, ATP5PD, UCHL5, RBM8A, SSR1, UBA5, ANKHD1, SLC16A1, HNRNPH1, NRG1, EXOC4, PRMT1, HBS1L, TUBB, MCM6, MIF, PFDN1, DDX19B, MRPS18C, PSMA2, XPNPEP3, MEPCE, RBMXL2,
PPP1R12A, IPO5, POP4, CHD8, TRIP13, ATXN10, HNRNPA0, BUB1B, NUCLEOLIN, ABCD3, HDAC1, CAVIN3, RPP30, CSNK2B, NEDD8, ECT2, SF3A1, USO1, KIF4A, ATP1A1, ACTBL2, SLC1A5, PRDX6, FNTA, VIM,
CDC73, AHSA1, KRT4, MTREX, WAPL, PSMD4, WWP1, CEPT1, STK24, YWHAG, STUB1, CAT, SUGT1, NQO1, STAU1, AP3D1, PRKAG2, CAD, JUP, BAZ1A, RPSA, NOA1, EDC4, INTS3, MAPRE1,
SLC25A10, GTF2E1, TUBGCP4, EXOC7, ZNF787, LIMS1, RPL5, CIRBP, SHMT2, SEH1L, CBX3, ACTL6A, DDX41, KLB, SPRR2E, CLIC1, MRPS12, HLTF, RIOK1, DNAH1, GFAP, DIDO1, DDX39B, IDE, CALR,
GPI, TRRAP, RRP12, PRKCSH, TRMT6, HELLS, PHF5A, DHX16, WEE1
